CREC family
Homo sapiens, HGNC gene groups

References: PMID:10648803, PMID:19260022.

Identifier: HGNC group 2042
Parent terms: subgroup of EF-hand domain containing

Members (5):
CALU RCN1 RCN2 RCN3 SDF4
